Organism: Xenopus tropicalis
Source: Alliance of Genome Resources disease annotations
Evidence codes: IEA electronic annotation

Associated genes (1):
- cdkn2b (cyclin-dependent kinase inhibitor 2B): implicated via orthology, IEA based on CDKN2A (Hsa)

Disease: dysplastic nevus syndrome
A syndrome that is characterized by the presence of multiple dysplastic nevi (atypical moles) and a history of melanoma in two family members.
Identifier: DOID:10041
Synonyms: B K mole syndrome; dysplastic nevi; dysplastic nevus; familial atypical multiple mole-melanoma; FAMMM; FAMM syndrome
Parent terms: is a autosomal dominant disease; is a syndrome; is a Nevus; is a Hereditary Neoplastic Syndromes
